Organism: Dictyostelium discoideum
Source: Gene Ontology annotations
Aspect: molecular function
Evidence codes: IBA biological aspect of ancestor; IEA electronic annotation

Genes annotated directly (2):
- DDB_G0269410: enables, IEA; IBA
- DDB_G0288671: enables, IEA; IBA

GO term: pyrroline-5-carboxylate reductase activity
Catalysis of the reaction: L-proline + NADP+ = 1-pyrroline-5-carboxylate + NADPH + H+.
Identifier: GO:0004735
Parent terms: is a oxidoreductase activity, acting on the CH-NH group of donors, NAD or NADP as acceptor
